CAK-ERCC2 complex
Caenorhabditis elegans, Gene Ontology annotations

A protein complex formed by the association of the cyclin-dependent protein kinase activating kinase (CAK) holoenzyme complex with ERCC2.

Identifier: GO:0070516
Synonyms: cyclin-dependent protein kinase activating kinase holoenzyme-ERCC2 complex
Parent terms: is a nuclear protein-containing complex
Aspect: cellular component
Evidence codes: IBA biological aspect of ancestor

Genes annotated directly (1):
- mnat-1 (CDK-activating kinase assembly factor MAT1): part of, IBA
